GO term: lanosterol synthase activity
Species: Xenopus laevis
Database: Gene Ontology annotations
Description: Catalysis of the reaction: (S)-2,3-epoxysqualene = lanosterol. This is a cyclization reaction that forms the sterol nucleus.
Identifier: GO:0000250
Synonyms: 2,3-epoxysqualene-lanosterol cyclase activity; OSC; oxidosqualene-lanosterol cyclase activity; oxidosqualene:lanosterol cyclase activity
Parent terms: is a oxidosqualene cyclase activity
Aspect: molecular function
Evidence codes: IEA electronic annotation

Genes annotated directly (1):
- lss.S (lanosterol synthase (2,3-oxidosqualene-lanosterol cyclase) S homeolog): enables, IEA
